# ERBIUM

Organism: Homo sapiens
Source: DSigDB
Evidence: text mining of abstracts

Genes named with it (2):
- AWAT2 (acyl-CoA wax alcohol acyltransferase 2): PMID 22672276, 22672276, 23110966, 23110966, 21551432
- CFB (complement factor B): PMID 24490743, 21971275, 23962771, 24114067, 23377390, 24085053
